Organism: Homo sapiens
Source: Enrichr library Virus-Host PPI P-HIPSTer 2020
Set type: human proteins that interact, or are predicted to interact, with a virus or viral protein
Resource: http://phipster.org/

Genes (30):
YWHAB, RAD23B, VCP, YWHAE, YWHAH, PSMC2, ATM, TERF2, SIRT1, STAT1, PAICS, GRB2, ARRB2, BCS1L, SRC, YWHAQ, YWHAZ, PSMC1, SFN, TERF1, BRCA1, TK1, ATAD3A, FN1, STAT3,
PVR, AFG2B, YWHAG, PSMC4, TAP2

Gene set: Coxsackievirus A11 2c
